GO term: regulation of mitochondrial membrane permeability involved in programmed necrotic cell death
Species: Sus scrofa
Database: Gene Ontology annotations
Description: Any regulation of mitochondrial membrane permeability that is involved in programmed necrotic cell death.
Identifier: GO:1902445
Synonyms: regulation of transport across mitochondrial membrane involved in programmed necrotic cell death
Parent terms: is a regulation of mitochondrial membrane permeability; part of programmed necrotic cell death
Aspect: biological process
Evidence codes: IBA biological aspect of ancestor; IEA electronic annotation

Genes annotated directly (2):
- ALKBH7 (alkB homolog 7): involved in, IEA
- PPIF (peptidylprolyl isomerase F): involved in, IBA
